Gene list: MP:0000552 abnormal radius morphology
Species: Mus musculus
Database: Enrichr library MGI Mammalian Phenotype 2017
Set type: genes associated with a phenotype

Genes (18):
- Amer1 (APC membrane recruitment 1)
- Col9a2 (collagen, type IX, alpha 2)
- Cyp27b1 (cytochrome P450, family 27, subfamily b, polypeptide 1)
- Cyp51 (cytochrome P450, family 51)
- Duoxa2 (dual oxidase maturation factor 2)
- Fgf9 (fibroblast growth factor 9)
- Flnb (filamin, beta)
- Fmn1 (formin 1)
- Hoxa11 (homeobox A11)
- Hoxd11 (homeobox D11)
- Hoxd12 (homeobox D12)
- Lrrk1 (leucine-rich repeat kinase 1)
- Ltbp1 (latent transforming growth factor beta binding protein 1)
- Ror2 (receptor tyrosine kinase-like orphan receptor 2)
- Runx2 (runt related transcription factor 2)
- Sfn (stratifin)
- Tbx15 (T-box 15)
- Tram2 (translocating chain-associating membrane protein 2)
